Organism: Homo sapiens
Source: Harmonizome dataset HMDB Metabolites of Enzymes
Set type: metabolite
Association: protein-metabolite associations by manual literature curation
Measurement: association by literature curation

Genes (34):
CES1 DGAT2 CETP MOGAT2 LIPG APOA5 PNPLA4 PNLIP APOA1 MGLL CEL P4HB CPT1A MOGAT1 MOGAT3 CPT2 APOB CD36 PNLIPRP1 PNLIPRP2 MTTP LIPC CPT1B LPL PLB1
LIPF APOA4 APOE PNPLA3 LIPA APOC3 LIPE SLC27A1 DGAT1

Set: TG(22:1(13Z)/20:3(5Z,8Z,11Z)/22:5(7Z,10Z,13Z,16Z,19Z))
Link: http://www.hmdb.ca/metabolites/HMDB51626
